Organism: Rattus norvegicus
Source: PathWhiz, Enrichment Map gene sets
Note: members projected from human orthologs

Genes (18):
Ca1, Scnn1a, Atp1b2, Ren, Aqp2, Atp1a4, Aqp3, Slc4a1, Atp1a2, Atp1b3, Atp6v1b1, Slc14a2, Atp1a3, Scnn1b, Fxyd2, Atp1b1, Scnn1g, Atp1a1

Pathway: Kidney Function - Collecting Duct
Identifier: PW122278
